Organism: Homo sapiens
Source: DISEASES (Jensen lab), experiments channel; confidence from 1 to 5

Genes annotated directly: confidence 2, TIGA (41):
- PLCB3 (phospholipase C beta 3)
- SLC35D1 (solute carrier family 35 member D1)
- TNFSF15 (TNF superfamily member 15)
- CATSPERZ (catsper channel auxiliary subunit zeta)
- IL18R1 (interleukin 18 receptor 1)
- PRM2 (protamine 2)
- TNFSF8 (TNF superfamily member 8)
- GPR137 (G protein-coupled receptor 137)
- RIPK2 (receptor interacting serine/threonine kinase 2)
- RAB32 (RAB32, member RAS oncogene family)
- HLA-DRB1 (major histocompatibility complex, class II, DR beta 1)
- IL36R (interleukin 36 receptor)
- IL18RAP (interleukin 18 receptor accessory protein)
- IL33R (interleukin 33 receptor)
- ENOX1 (ecto-NOX disulfide-thiol exchanger 1)
- NOD2 (nucleotide binding oligomerization domain containing 2)
- IL23R (interleukin 23 receptor)
- TNP2 (transition protein 2)
- TEX48 (testis expressed 48)
- KCNK4 (potassium two pore domain channel subfamily K member 4)
- RMI2 (RecQ mediated genome instability 2)
- HLA-DRB5 (major histocompatibility complex, class II, DR beta 5)
- C1orf141 (chromosome 1 open reading frame 141)
- ADGB (androglobin)
- LITAF (lipopolysaccharide induced TNF factor)
- LACC1 (laccase domain multifunctional purine nucleosidase 1)
- ESRRA (estrogen related receptor alpha)
- TRMT112 (tRNA methyltransferase activator subunit 11-2)
- PRDX5 (peroxiredoxin 5)
- CCDC88B (coiled-coil and HOOK domain protein 88B)
- CCDC122 (coiled-coil domain containing 122)
- PPP1R14B (protein phosphatase 1 regulatory inhibitor subunit 14B)
- HLA-DQA1 (major histocompatibility complex, class II, DQ alpha 1)
- FKBP2 (FKBP prolyl isomerase 2)
- NKD1 (NKD inhibitor of Wnt signaling pathway 1)
- PRM1 (protamine 1)
- CYLD (CYLD lysine 63 deubiquitinase)
- SNX20 (sorting nexin 20)
- RPS6KA4 (ribosomal protein S6 kinase A4)
- PRM3 (protamine 3)
- BAD (BCL2 associated agonist of cell death)

Genes annotated directly: confidence 1, TIGA (36):
ADO, ATF3, BATF3, BBS9, BMPER, C6orf15, CCHCR1, CDH18, CTSB, DEFB135, DEFB136, EGR2, EXT1, FDFT1, GARIN4, HAS1, HLA-B, HLA-C, IL12B, MED30, MUC22, NSL1, OSGIN2, POU5F1, PPARG,
PSORS1C1, PSORS1C2, SIGLEC14, SIGLEC5, SIGLEC6, SPACA6, SYN2, TATDN3, TCF19, TNC, ZNF175

Term: leprosy
A primary bacterial infectious disease that results in infection located in superficial peripheral nerves, located in skin, located in mucous membranes of the upper respiratory tract, located in anterior chamber of the eyes, or located in testes, has material basis in Mycobacterium leprae, which is transmitted by aerosol spread from infected nasal secretions to exposed nasal and oral mucosa. The infection has symptom skin lesions, has symptom sensory loss, has symptom motor loss and has symptom eye damage.
Identifier: DOID:1024
Synonyms: Hansen's disease; Hansen disease; Leprosies; TLR1-RELATED CONDITION
Parent terms: is a primary bacterial infectious disease; is a testicular disease; is a eye disease; is a peripheral nervous system disease; is a Mycobacterium Infections; is a upper respiratory tract disease
